Organism: Dictyostelium discoideum
Source: Gene Ontology annotations
Aspect: biological process
Evidence codes: IBA biological aspect of ancestor

Genes annotated directly: involved in, IBA (5):
- pde3 (cGMP-specific phosphodiesterase)
- regA (cAMP phosphodiesterase)
- pdsA (cAMP phosphodiesterase)
- pde4 (cAMP-specific phosphodiesterase)
- pde7 (cAMP phosphodiesterase)

GO term: negative regulation of cAMP/PKA signal transduction
Any process that stops, prevents or reduces the frequency, rate or extent of cAMP/PKA signal transduction.
Identifier: GO:0141162
Synonyms: negative regulation of cAMP/PKA signaling
Parent terms: is a regulation of cAMP/PKA signal transduction; is a negative regulation of intracellular signal transduction
Regulates: negatively regulates cAMP/PKA signal transduction
